Gene set: HP_ABNORMAL_NASAL_BONE_MORPHOLOGY
Species: Homo sapiens
Database: MSigDB 2026.2.Hs, Human Phenotype Ontology
Description: Abnormal nasal bone morphology. An abnormality of the nasal bone, comprising the left nasal bone and the right nasal bone. [https://orcid.org/0000-0002-0736-9199]
Exact source: HP:0010939

Members (11):
- VKORC1 (vitamin K epoxide reductase complex subunit 1)
- SIX3 (SIX homeobox 3)
- PDGFRB (platelet derived growth factor receptor beta)
- BRAF (B-Raf proto-oncogene, serine/threonine kinase)
- GGCX (gamma-glutamyl carboxylase)
- CTNNB1 (catenin beta 1)
- ALX4 (ALX homeobox 4)
- SLC25A24 (solute carrier family 25 member 24)
- PPP1R12A (protein phosphatase 1 regulatory subunit 12A)
- USH1G (USH1 protein network component sans)
- TONSL (tonsoku like, DNA repair protein)
